Organism: Homo sapiens
Source: TransmiR v3, ChIP-seq

Level 1: binding at a predicted promoter (12):
hsa-let-7a-1, hsa-let-7d, hsa-let-7f-1, hsa-mir-10401, hsa-mir-12136, hsa-mir-30c-1, hsa-mir-30e, hsa-mir-3648-1, hsa-mir-4697, hsa-mir-4796, hsa-mir-568, hsa-mir-6724-1

Level 2: binding at a promoter supported by high-throughput data (3):
- hsa-mir-3181
- hsa-mir-4312
- hsa-mir-6515

Transcription factor: ZNF622 (zinc finger protein 622)
